Organism: Homo sapiens
Source: Harmonizome dataset TISSUES Text-mining Tissue Protein Expression Evidence Scores
Set type: tissue
Association: protein-tissue associations from automated text-mining of biomedical literature
Measurement: association by text-mining

Genes (1641):
AFP, TAT, AKT1, CASP3, TP53, INS, BAX, TNFSF10, CCND1, BIRC5, AHR, CYP1A1, INSR, STAT3, ALB, HNF1A, GPC3, MMP2, BCL2L1, MTOR, MMP9, CDKN1A, CASP8, CDH1, JUN,
CASP9, IL6, IGFBP1, RGN, MET, FTO, ANXA5, CDK2, ASGR2, ASGR1, HNF4A, NR3C1, CD81, CDK4, HIF1A, MAT2A, APOB, NFIC, NFIB, FOXM1, NFIX, NFIA, TGFB1, BECN1, ELANE,
XIAP, IRS1, BSG, MAT1A, PAH, LPA, MTTP, EGFR, TM4SF5, DLC1, PTEN, PPARA, PEMT, TERT, PCNA, IFNA1, NR1H4, PPARG, HTATIP2, ODC1, PARP1, TF, HDGF, CDC25A, TNF,
FN1, CCNB1, TNFRSF10B, PROM1, G6PC1, STAT1, GSTA2, LAMTOR5, CYP2E1, BCL2, IGF1R, LDLR, PSMD10, ZBTB7A, SREBF1, HDAC9, VEGFA, KRAS, CYP7A1, CDC25C, CDKN2A, DDIT3, FASLG, SERPINA1, GSTA1,
MGAT5, ZHX2, GSTA3, CDK1, PLG, GSTA4, ABCB1, PTGS2, IGF2, IGF1, HRAS, DNTT, HIVEP3, PLAU, MYC, ATG5, RXRA, ASNS, CEBPB, APOA1, HPR, PKM, H3-7, FTH1, HP,
H3-3B, H3-3A, DHFR, DLGAP5, MDM2, HAMP, HK2, SCARB1, HPX, ATF4, SKP2, FOS, HK1, MAPK8, EIF4EBP1, DIABLO, ZNF276, SRC, FTL, BCL2L11, IL6R, JAK1, FOXO1, CTNNB1, PCK2,
GFER, CAT, CCL15, FASN, HSPA4, EZH2, APOE, ZNF689, SULF1, SOD2, JAK2, MAT2B, CIP2A, GNMT, PKLR, NR1I2, SLC10A1, CDKN1B, NR0B2, STAT2, CCNG1, HMOX1, CDK14, OSM, TYMS,
CDH2, CLDN1, SAA1, HDAC1, ERP29, PPIG, RPS6KB1, CYP1A2, CREB1, DNMT1, GLUL, EIF2AK3, IL1B, GGH, NFKBIA, NR1I3, PTPN11, CDK5RAP3, CPS1, ARNT, HLF, NQO1, CD44, EIF2S1, DNMT3B,
AGT, SMAD4, HMGCR, FADD, CYP2B6, RPS6, PCK1, SCP2, IRS2, GCG, CRYZ, ENGASE, PEG10, PTPA, ATF5, ERGIC3, EGR1, FOXA2, PDCD4, FGF2, RAC1, APOA2, LIFR, DUSP28, HNF1B,
ADH4, STMN1, DECR1, SERPINE1, LGALS4, SMAD3, RAC3, ATG7, ATF6, ALDH3A1, BIRC2, NF1, SMAD2, ACTG1, SIRT1, LIN28A, RNASEH2A, ITGB1, HDDC2, SETD4, SULT1A4, APOBEC1, STARD13, ERLIN2, CYP3A4,
EPCAM, ATF3, TMEM98, SP1, ARHGEF39, SERPINB1, CASP7, APOA5, PHC1, TTR, XBP1, SOCS3, MAP4, ERN1, ABCA1, GJB1, EPO, ESR1, GSK3B, AKR1B10, ADH1B, SAA2, NUCLEOLIN, DEPTOR, TFRC,
CANX, SULF2, ACTB, F2, SPP1, ABCC3, ISG20, MLXIPL, VASH2, IFNAR2, YTHDC2, PTPN1, SULT1A3, SRF, MIR21, HPSE, FZD7, B4GALT1, UGT1A1, NFE2L2, KRT19, KIF15, HSP90AA1, MGAT3, EIF5A2,
ATIC, GLI1, SIAH1, MIR221, DR1, GDF15, PLK1, ENPP2, BIRC3, SEC14L2, TFDP1, MIR214, HAVCR1, BTRC, MAPK9, POLR2C, DUSP21, MIR191, ANGPTL4, MIR223, GCK, PRAP1, TFCP2, RPS25, AREG,
PFKFB3, TNS1, SULT1A1, SULT1C4, CYP1B1, ALPG, TIMP2, ALPL, E2F1, PRDX4, ALPP, RELA, INSIG1, ADH1A, TM4SF4, BNIP3, COL18A1, GADD45B, PLPP5, KDR, SLC38A2, TNFRSF6B, HIPK2, LASP1, NBPF10,
TNFRSF10A, NMRK1, ETS1, TXN, GPX1, TGFBR2, CSN1S1, CDC25B, CABLES2, DNASE1, CES1, IDE, YBX1, CDK6, ADK, HGF, TRIB3, URGCP, ICAM1, TTLL5, GLB1, SLC5A5, ID1, STK11, ANGPT2,
KEAP1, ECHS1, MIA2, MAP2, COPS5, ARHGAP18, P4HB, PTPN12, TUBA1A, MGMT, OAZ3, ASS1, CD4, NANOG, CFLAR, RUVBL2, ABCG2, TFR2, TWIST1, PLAT, GSTP1, NOTCH1, NR1H3, BACC1, UGT1A8,
ABCC2, RBKS, RARB, TRIB2, NR5A2, PXN, SHBG, SND1, GABRE, HINT3, RASL10B, CALM2, CALM3, IRF9, SLC39A14, SUV39H1, CALM1, CLDN10, TIMP1, GAPDH, DNAH8, CEBPD, TUBGCP2, GOT2, PPARGC1A,
HSP90AB1, GADD45A, RFX1, DEPP1, MAPK3, KIFC1, ROCK1, PGK1, ELAVL1, SLC2A1, NPM1, GJA1, ENO1, OTC, AIFM1, CTSB, FGF1, NR1D2, PTPRD, GPX4, IRF1, LRRC1, MMP7, AHSG, KLRK1,
CBX4, SPINK1, CARD17P, PRDX5, RIGI, POLR2E, GABRQ, DUSP6, TLR3, LDHA, PINX1, LOXL2, SNAI1, ABCB4, PHLDB2, PSMC6, NDRG2, UGT1A7, FAM9C, H1-0, TSPO, KRT8, HJV, GPX5, POLDIP3,
FER1L4, UGT1A10, BHMT, MAP2K7, UGT1A5, HDAC2, UGT1A4, PUF60, CD34, SDHAF2, SHCBP1, QSOX1, USF2, CSF3R, GHR, CXCL8, CIDEB, USF1, ADAM17, MICA, SFRP1, BNIP1, SMYD3, ACADL, PSME2,
APOC3, ROCK1P1, POLD1, ABCF3, CDH17, CDSN, OPN3, MPZL1, CP, UGT1A9, TOP1, POLR1E, PAK1, WSB1, CUL1, FBXO27, DLK1, SREBF2, TYK2, PRKAR1A, BHLHE40, LOC102724852, GSTM2, RBMS1, GCLC,
FOXQ1, ROMO1, RUNX3, ACTBL2, SEBOX, ATP7B, DAB2IP, DPYD, SLC2A2, SPHK1, OCLN, CCN2, ASB4, SYNM, FGL1, GGT1, CDC42, IL24, KRT18, MAN1B1, HLA-A, ACSL4, AXIN1, DHDH, JUND,
ABCC1, MIR146A, HPGDS, UGT1A3, ANXA2, TSPO2, E2F8, SFRP5, HPN, IGFBP3, CAV1, MIR145, GOLPH3, GLOD4, CLDN7, CHEK1, CTSD, LPO, MTA1, POLA1, SULT1A2, HNRNPDL, PLIN2, ASPH, MMP1,
HSP90B1, PACS2, GRB2, KLF6, TRIM41, LPAR1, H2AX, CXCL12, FGFR4, TMEM192, HSPD1, SDC2, IL2, TAP1, B4GALT6, HMGB1, CREB3L3, MTDH, ENTPD2, MAPK14, APOBEC3G, MMP14, MVP, MAPT, RASSF1,
PROS1, NEK6, XAF1, PPP1CA, DPAGT1, OSMR, HNRNPC, HDAC4, CLDN9, PTTG1, CENPA, TCIM, CYP2C9, FOXA1, VPS37A, APOA4, ROCK2, OTUD7B, MIR15B, MAP1LC3B, GSTA5, PLTP, ATG4D, IL11, CDCA7L,
CD80, UFL1, SQSTM1, GGCX, AR, CCNE2, SLC1A5, BMI1, CRP, ASB9, ADA, CDK7, SAMD9L, NOX4, CYTH3, FDFT1, NR2F2, KPNA2, EIF5A, MIRLET7C, ABHD5, PFKFB4, FKBP8, STK25, HSPB6,
RBMY1F, CAPNS1, RB1, CD82, LECT2, MSMO1, VPS4B, MIR184, MIR96, CNNM3, HLA-B, POLE, FUBP1, NCOA6, GLYATL1, IFNB1, FGFR1, BIN1, ATG12, ACADSB, UBE3C, ASL, COMMD7, LPCAT3, CERS2,
PPIB, FOXP2, TUBA1B, ZHX3, PCSK9, MIR210, VMP1, SCARA5, SAA4, BID, SRM, MDK, API5, PPP1R15A, FUBP3, PTPN3, IGHV3-30, MDM4, GADD45G, FADS1, PAK4, CMTM8, CD86, ADAM9, IRF3,
AIFM3, SSB, SCD, PRMT1, SLU7, AKR1C2, PNMT, POLE2, NCOA1, PTDSS1, FURIN, CYP2C8, GTF2B, SAT1, LRP6, CNN1, IQGAP2, OSGIN1, UBD, ATP7A, SMR3B, STBD1, HMGCS1, MRPL3, APOO,
MMP10, MIR197, VNN3P, EEFSEC, STK24, TNFRSF1A, PPAT, SNAI2, LARP1, GDF2, DPP4, IL1A, ZNF267, DKK1, GK5, PI4KA, TNS2, ALDOB, SQLE, SERPINA6, STK26, MCL1, AMBP, PRICKLE1, GLIPR2,
MAP2K4, APAF1, ANXA1, SMS, SLC27A3, AFM, SMAD7, CD226, ANGPTL3, LAPTM4B, YY1AP1, IGFBP7, RPLP0, LOX, TCP10L3, BMP6, LDHB, RRM2, MMP3, VDAC3, FOXO3, ANXA7, BTG3, G6PD, TRIO,
CLDN6, ZEB1, HBE1, NDRG1, TCP10L, PRDX1, ESRRG, HSPA5, TYMP, ADAM10, C1GALT1, LGALS1, TGFBR1, HMGA1, ABCB5, NDC80, LGALS7, WWOX, PKP3, FGG, CDA, CSK, EIF4E, CALR, DBI,
CCNE1, CTF1, GYG2, ITGA5, TCEA2, NKD1, CLIC1, TIGAR, PALMD, PLA2G12B, COL8A1, FUT6, PDIA3, PPARD, IL17F, BTBD7, CNTF, APLN, ARHGAP1, LPL, SLC30A1, GCLM, DNMT3A, FUT2, DIO1,
C3, IFI16, SMURF1, VPS52, SRSF1, HINT1, HDLBP, EIF3I, PTDSS2, TPD52L2, HDAC3, RAB5A, AKT2, FLT1, MBD2, F3, SRSF6, ABCF1, DIO3, IQGAP1, PLA2G1B, FBXW7, AMFR, ZEB2, MACC1,
AOPEP, IGF2R, TIAM1, UCK1, WNT1, TIPRL, PRKN, INHBE, EHHADH, PDLIM5, UCKL1, TLE1, UBE2S, PRSS22, H1-5, PPP1R13L, RBMY1J, FBP1, PPM1D, MIR185, HMGA2, EFNA1, RASSF5, ETV4, PFKFB2,
SSTR3, GOT1, GK, RHAG, ST6GAL2, DRAM1, ABCB11, PPP2R5E, TEAD4, USP3, NFYA, SOX2, CDK9, MMD, LCAT, CDC34, NRAS, CAMK2N1, ADH6, RPS21, CETP, CREBBP, SULT2A1, PPP1R12A, NOLC1,
CCL26, HSF1, CBS, DNAJB1, POPDC1, CSF2, CASP10, PIAS1, LEP, UCK2, SHB, CD151, DVL2, RPRM, HNRNPU, IGKV3-20, ITGA2, IGF2BP2, NLK, RBM38, MAP2K1, MIR26B, GZMB, ERVW-1, HFE,
JAG1, STX17, ACACB, B2M, CHD9, WFDC5, SECISBP2, PREX2, PROX1, IFNA2, MOGS, NDUFAF2, PNPLA3, SERPINC1, CDC42EP3, PIAS4, PRDX2, RARA, OGT, ITGA1, AURKB, MTF1, SLC4A1AP, SKIC2, GLS2,
TAGLN2, EPHA5, FOXA3, CXCR4, ACADM, PI3, HSPB1, PAQR3, SNORA29, DDX6, CCL13, YAP1, EEF1A1, ALDH2, SLC4A1, TXNIP, ETS2, WNT3, BAG1, CSNK2A1, PIM2, MTMR6, CSNK2B, MFN2, IARS1,
CLDN2, PIGF, SEPTIN4, CCR1, SELENOS, TLR4, CAD, CA9, CABP2, APRT, SKA1, ASH1L, MEG3, FDPS, WNT3A, MBTPS1, CDCA3, ALAS1, FGF19, BAK1, OXA1L, EPHX1, ANGPT1, PCBP2, VWCE,
GLS, APOBEC3H, DBP, CTRL, SERPINA4, THY1, HIVEP2, ACOX1, AKR1A1, HCCAT5, SLC35A2, UGT1A6, CPT1A, APOM, ECH1, MGAT4A, SERPINA7, AXL, ENTREP3, C4BPB, F7, APCS, SPINK13, ACTR1B, ACAA1,
TOP2B, ABCD3, MNT, COASY, PCBP1, HIC1, JUNB, PNPO, CYP4F2, SYK, DGAT1, GALT, GMEB2, ADSS2, ACO1, SLC22A1, B3GAT2, OAZ2, HMBS, PSMA4, CYP2D6, HSD17B11, GSN, CYP27A1, CYP2D7,
UGT2B7, MVK, ROBO3, FGF21, GSR, SLCO4A1, AK6, AGPS, SERPINA5, MX1, OAZ1, CIDEC, MIR27B, CYP4F11, MGAT4B, C4BPA, ZFTRAF1, ATM, PFKM, MT1F, SEC23A, ROBO1, ALG1L1P, TMEM82, CKS1B,
TFDP2, IFIT1, CFAP20, MMP11, AKTIP, CYP51A1, NME2, PRIM1, WNT8B, MZF1, GMEB1, IRS4, CDC6, SLC35B3, ACACA, GATA2, CPD, SATB1, PGD, PAIP1, LIN28B, TXNRD1, SLC25A3, IFNL2, DGAT2,
NUDT10, TAF1A, GUSB, CYP26A1, ONECUT1, MIEN1, LIPC, IFNAR1, C8A, OSBPL10, CASP4, RBM41, AS3MT, NCK1, VPS4A, RER1, LPIN1, ELOVL5, ANXA9, CYP2A6, CRYL1, ASPG, POR, TPX2, EXD2,
FADS2, STARD7, PON1, KAT2B, NR1D1, STX8, CYP4B1, SERPINA11, CYP4F12, GALK1, LMAN1, ST6GAL1, BOLA2, BOLA2B, ABCG1, AKR1C1, ZNF410, MT1G, PIGK, CASP6, AKR1B1, TOP3A, CYP3A43, ALK, ACADVL,
ZNF83, NPC1L1, TTPA, LARP1B, CYGB, P3H1, TOX, PKN1, DRG2, RCHY1, CYP4A11, GPX3, ARFGEF1, ACLY, TTC34, SCAP, CYP8B1, CCN1, GJB2, AGO2, SLCO1C1, MLC1, PTPRN2, NPY1R, ADIPOR2,
BORA, RASAL1, CASS4, F9, HNRNPAB, ADIPOR1, CYP20A1, HAAO, FMO3, ABL2, NDC1, MAD2L2, VDR, MST1, LSR, SGPL1, OPN5, AKR1C4, UGDH, THAP11, RACK1, TIMP3, HEPN1, NME1-NME2, DDR2,
SOS1, TFAP2A, RAF1, DKK4, CHD3, MAOA, ABT1, BIRC7, LTF, YY1, DNAJC1, PAX8, NMS, ABCG5, SOD3, PFKFB1, MAF, GSK3A, MAP3K5, KLF9, GRAMD4, VHL, STAT5B, PIP4P1, ADH7,
TFPI, PCCA, NR2F1, SOAT2, CCNI, CYB5A, ICAM3, PANK3, THPO, C1S, SIRT3, ALDH1A1, GCSH, TRIM71, ATP8B1, IFNA5, HINT2, KRT9, SLCO1B3, C1QTNF6, ELOVL6, ACSL3, CITED2, BNIPL, PGAM1,
CASP2, RNASEL, SOAT1, MT1X, CD36, COLGALT1, HMGCS2, PNPLA2, AADACL3, ZSCAN1, CMTM5, PDS5B, CXADR, TUFM, GLT8D2, TYRO3, TNFSF9, CDC42EP5, CDIPT, CPB2, DHRS2, TXNRD2, TALDO1, F12, SLC49A4,
ATR, CST6, TCF7L2, MCC, EPAS1, EDEM1, USP22, TMEM203, LRPPRC, PPOX, ABCC4, FUT7, M6PR, SULT1E1, PDGFB, VSIR, MGST1, IGFBP4, SELENOK, HBA1, TMPRSS4, CAMKK2, CIAO3, CYP2C19, OXSM,
TERF1, SERPINF2, ADRM1, BCKDHB, SLC23A1, ISG15, HIF1AN, ESR2, APOC4, KRT83, DCD, WNT5B, DEAF1, DACH1, IFI27, CHMP2A, ILK, HBA2, H2AC20, PNP, H2AC18, H2AC19, ERGIC2, ERBB3, LCN8,
VLDLR, SCARB2, ARF1, EPHA6, LRP5, MT1E, SLCO1B1, PRDX3, PTPRK, RPS13, TRIM47, CDON, CEP104, OR2AG1, GPAM, CDO1, EBPL, MAL2, MAVS, RAC2, RAB37, HSD17B6, BACH1, DHFR2, C1QBP,
MT1A, ALOX5, SGK2, APOH, MT1M, SLC13A5, COG2, ARL16, SLC7A4, ORM2, NR2F6, RNGTT, CCND3, LGALS8, TFAM, OSBPL2, CGGBP1, CALCOCO2, CBR3, ACOX3, OGN, MXRA7, SLC51A, C1R, ALDH1A3,
KY, PLGLB1, SLC25A5, PTER, WNT7B, FITM2, SLC27A2, MYB, THRSP, SCN2A, DIRAS3, IGDCC4, MAOB, ARL6IP5, CRTC2, ZNF136, CRIPTO, SERPINB3, SIN3B, PTCH1, EIF4G3, RIN3, IFITM3, AKR1C3, PRKDC,
ITIH3, CFI, BDP1, ARNT2, DDB1, TRIM22, C1RL, ALDH18A1, PTPRR, FUT8, GPX2, PTCD1, APOC2, GOLM1, PDHB, PLP2, CES2, SLC27A5, LATS2, UCP2, MAFG, CHP2, NADK2, SLC25A47, ALAD,
MAGEA1, CCNC, S100A6, ACOT8, DLEC1, RNASET2, APOBEC3C, FUOM, MED9, HNRNPA1, SFMBT1, DDX21, HSPA1B, SPG21, FGR, NCOR1, ISOC2, SRCAP, GPLD1, TUBB1, IL20RB, PDZD4, CDC37, GTF2H1, FADS3,
MT2A, ASAH1, REL, SSH1, NAIP, FRK, CISH, USP18, RPS12, OR10A4, SARS1, CTCF, HLCS, HTR2A, CXXC4, ACSL5, ABCB6, BTC, RETN, EDEM3, FBXO17, RORA, ALDH16A1, F13B, MAGED1,
MIR130B, COX5A, EZR, ATP6V0D2, KIR2DL4, ZC3H13, MTR, SMPD1, ACSS1, FCHO1, TM7SF2, PIN1, ALDH1B1, PHB1, HSD11B1, MUC15, TSN, CYP2J2, SELENOF, ATP2C1, HNRNPK, TPGS2, MICB, S100A4, UHRF2,
H4C13, H4C16, HSD17B8, DHCR24, ARAF, NAT10, CMPK2, NDUFV1-DT, RSU1, GATA4, SERPINB9, SNHG12, NOX3, CROT, SIL1, PALM2AKAP2, MADD, CAMK1D, IL20RA, ILF3, PKN2, PLCG1, IL22, CXCL3, PDCL2,
NKX6-2, H4C3, H4C2, H4C1, H4C6, H4C5, H4C4, H4C12, H4C11, H4C9, H4C8, H4C15, H4C14, MAP2K3, ORM1, CTNNBIP1, RERG, ALDOA, CRH, WNT5A, LRRC24, FOXO4, OGDH, FOXH1, ADPRH,
APOBEC3B, HSPA1A, BCAT2, MOGAT1, TFB1M, FCGR3A, FAM110C, KCNK2, DCXR, KREMEN1, ANK1, NAT1, ENDOG, SOX4, TRIM6, F8, ABHD2, TLR2, WIPF2, DTX1, TICAM2, LIG4, GMDS, TLE5, SLC33A1,
THRB, CFD, ITIH4, IFNL3, MYBL2, DSC3, EMP3, SLC7A5, DYRK2, GALE, SUCLG1, KLF10, PPIA, IDH3B, TSHR, NR2C2, ABCG8, PROC, NBPF1, ZCRB1, SLC51B, GC, MAN2A1, CTTN, LRBA,
GALNT2, E2F4, TFB2M, CYP2W1, CD83, TM6SF2, NOVA2, BBC3, LRATD1, PCYT2, PLA2G2A, EPHX2, ACSL1, ZNF674, ENTR1, SPTLC3, RBP4, SLC5A6, LZTS1, LIPE, PF4V1, CYP2F1, RAB40C, LARS2, IL22RA1,
CDH13, UGCG, APOC1, AOX1, ITIH2, DLD, KRT15, HNMT, COX4I1, GNAI1, BMP2K, C4A, PAICS, STIP1, XPO4, HSPA8

Gene set: liver cancer cell
Malignant (cancer) cells are found in the tissues of the liver. (BRENDA Tissue and Enzyme Source Ontology, BTO_0000594)
